Organism: Homo sapiens
Source: Probes & Drugs

Targets (4):
- GABRA3 (gamma-aminobutyric acid type A receptor subunit alpha3): cellular pActivity 6.88
- GABRA1 (gamma-aminobutyric acid type A receptor subunit alpha1): cellular pActivity 7.44
- GABRB2 (gamma-aminobutyric acid type A receptor subunit beta2): cellular pActivity 7.44
- GABRG2 (gamma-aminobutyric acid type A receptor subunit gamma2): cellular pActivity 7.44

Compound: PD093176
